# response to nutrient levels

Organism: Homo sapiens
Source: Harmonizome dataset GO Biological Process Annotations 2015
Set type: biological process

Any process that results in a change in state or activity of a cell or an organism (in terms of movement, secretion, enzyme production, gene expression, etc.) as a result of a stimulus reflecting the presence, absence, or concentration of nutrients. (Gene Ontology, GO_0031667)

Genes (307):
ULK1 RARA CYP1A1 TP53 ATG12 GALP WDR45B TBC1D5 HMOX1 CCL2 ZEB1 SLC6A19 TNC SPARC WRN TSHB ATF4 STAR EGR1 PPARGC1A SLC6A4 GIP PCSK1N EGFR SGIP1
DHODH SLC18A2 DAP IL6 SERPINC1 AQP3 APOA1 FKBP1B CDKN2D SRC ADA GATM GDF3 BCHE LIPG DAD1 BCAS3 HFE ATG14 SOD2 ARSB C2 CD3E STAT1 ACSL1
CLN3 VCAM1 HIGD1A CEBPA CYBB PAX2 ATG2B MPO NRF1 GABARAPL2 COMT TK1 PRKAA1 SLC2A1 EIF2AK3 ABCA1 HSPA5 HSD11B2 SSTR3 MDM2 TPH2 OXCT1 RRAGD SFRP2 MYOD1
FOXA3 VGF GIPR ARG1 PKLR LEP CCND1 PDK4 MAX SRD5A2 AGL BMP7 BCL10 SQSTM1 MAP1LC3B2 ATG2A TNRC6A PPARG RRAGC LCN2 OXT MYBBP1A ALDH1A2 DSC2 CPEB4
ATG4D TRIM25 AKT1 IL4 OPTN CCL28 NUAK2 ERCC1 RELA CAT SSTR2 SPP1 CYP17A1 TGFB1 PMAIP1 IL15 FBXO22 MGMT UCN2 BDH1 RRP8 GHSR AACS ZFP36 WNT4
PITX2 PTGS2 PCSK9 SLC16A1 ASS1 IGF1R ACVR1C FSTL1 MAP1LC3A MTOR GCG GLUL GNAI2 JUN COX4I1 AOC1 ACADS PTH ATG7 CYBA RRAGB STC2 ADM PDK2 PPARD
UGT1A1 CNR1 SLC39A5 BDNF GAS6 ABCG5 HDAC6 EPO MAP1LC3C ASNS OPRM1 WNT9B PICK1 TH NBR1 ICAM1 SFTPC NUAK1 DDIT3 HAT1 WIPI2 KLF10 UCP2 BECN1 PON1
TXN2 HLCS CTSV TYMS GCGR TULP4 PDX1 DNAJC15 TGFBR2 NQO1 G6PD FNIP1 RRAGA BCKDHB RPS6KB1 WDR45 CDKN2B TBXA2R RALB INHBB CPS1 WNT2B WDFY3 GAS2L1 ACSL3
SIRT2 GHRH ASCL1 ATG4B EIF2AK4 ADIPOR2 TSPO BHLHA15 LRP6 AQP2 ULK2 ADCYAP1 PFKFB1 BMPR2 GSS G6PC1 STC1 PTEN XBP1 ALPL ENSA CADPS2 ACBD5 COL1A1 CXCL10
ALB F7 PRKAA2 SIRT1 TNFRSF11B RNASE4 OGG1 CCKAR SOD1 BGLAP OTC TCF7L2 SLC27A4 ABCG8 ATG4C GSN IFI16 ALDH3A1 ELAPOR1 ITGB1 GCK IGF2 PIK3C3 SLC25A25 IGFBP2
KYNU PROX1 IL1RN SST UPP1 CHSY1 FOXO1 TTPA HMGCR LTA UCP3 UCN3 USP33 ATG5 APOE TBL2 BCL2 ACSL4 WIPI1 ATG4A WNT11 OGT ACSL6 NOD2 FADS1
MYH13 SERPINA7 ADIPOQ GPX1 CYP24A1 AHCY GNPAT ADSS1 SSTR1 AKR1C3 SREBF1 MTHFR ACAT1 CYP11A1 SFRP1 APOC3 ARSA ILRUN SLC34A1 POR RPTOR SPHK1 NTRK1 MAP1LC3B CYP27B1
HMGCL CARTPT ITGA2 PSPH PIK3R4 SLC39A4 HMGCS1

Link: http://amigo.geneontology.org/amigo/term/GO:0031667
